Phenotype: abnormal ovarian bursa morphology
Species: Mus musculus
Database: Mouse Genome Informatics, Mammalian Phenotype annotations of single-gene genotypes
Description: any structural anomaly of the peritoneal recess between the medial aspect of the ovary and the mesosalpinx
Identifier: MP:0013605
Synonyms: abnormal bursa ovarica morphology
Parent terms: is a abnormal peritoneum morphology

Genes whose perturbation gives this phenotype (2):
- Foxc1 (forkhead box C1): Foxc1<tm1Blh>/Foxc1<tm1Blh> PMID:16412416
- Msh5 (mutS homolog 5): Msh5<tm1Rak>/Msh5<tm1Rak> PMID:9916805
